# mandibuloacral dysplasia type A lipodystrophy

Organism: Homo sapiens
Source: Alliance of Genome Resources disease annotations
Evidence codes: IAGP association of genotype and phenotype

A mandibuloacral dysplasia that has material basis in homozygous or compound heterozygous mutation in the gene encoding lamin A/C (LMNA) on chromosome 1q22 and that is characterized by growth retardation, craniofacial anomalies with mandibular hypoplasia, skeletal abnormalities with progressive osteolysis of the distal phalanges and clavicles, and pigmentary skin changes. The lipodystrophy is characterized by a marked acral loss of fatty tissue with normal or increased fatty tissue in the neck and trunk.

Associated genes (1):
- LMNA (lamin A/C): implicated, IAGP PMID:16046620; IAGP

Identifier: DOID:0081128
Synonyms: Craniomandibular Dermatodysostosis; lipodystrophy type A associated with mandibuloacral dysplasia; MADA; mandibuloacral dysplasia with type A lipodystrophy; mandibuloacral dysplasia with type A lipodystrophy, atypical
Parent terms: is a mandibuloacral dysplasia; is a lipodystrophy; is a Acro-Osteolysis
